Gene list: heroin
Species: Homo sapiens
Database: Harmonizome dataset GeneRIF Biological Term Annotations
Set type: biological term
Association: gene-biological term associations from literature-supported statements describing functions of genes
Measurement: association by literature curation

Genes (44):
- PENK (proenkephalin)
- HTR2A (5-hydroxytryptamine receptor 2A)
- GABRA2 (gamma-aminobutyric acid type A receptor subunit alpha2)
- GRM3 (glutamate metabotropic receptor 3)
- TTC12 (tetratricopeptide repeat domain 12)
- NRDC (nardilysin convertase)
- DBH (dopamine beta-hydroxylase)
- PIAS3 (protein inhibitor of activated STAT 3)
- NGB (neuroglobin)
- COMT (catechol-O-methyltransferase)
- ENO2 (enolase 2)
- DRD4 (dopamine receptor D4)
- MC2R (melanocortin 2 receptor)
- OPRM1 (opioid receptor mu 1)
- CES1 (carboxylesterase 1)
- DRD1 (dopamine receptor D1)
- CYP2D6 (cytochrome P450 family 2 subfamily D member 6 (gene/pseudogene))
- DRD3 (dopamine receptor D3)
- ADH1B (alcohol dehydrogenase 1B (class I), beta polypeptide)
- IFNG (interferon gamma)
- PPP1R1B (protein phosphatase 1 regulatory inhibitor subunit 1B)
- CSNK1E (casein kinase 1 epsilon)
- NR1I2 (nuclear receptor subfamily 1 group I member 2)
- ALDH2 (aldehyde dehydrogenase 2 family member)
- SLC6A2 (solute carrier family 6 member 2)
- GRIN2A (glutamate ionotropic receptor NMDA type subunit 2A)
- PDYN (prodynorphin)
- CES2 (carboxylesterase 2)
- DRD2 (dopamine receptor D2)
- BDNF (brain derived neurotrophic factor)
- ANKK1 (ankyrin repeat and kinase domain containing 1)
- HTR1B (5-hydroxytryptamine receptor 1B)
- MAOA (monoamine oxidase A)
- CNR1 (cannabinoid receptor 1)
- AUTS2 (activator of transcription and developmental regulator AUTS2)
- GAD1 (glutamate decarboxylase 1)
- SLC6A4 (solute carrier family 6 member 4)
- SOCS3 (suppressor of cytokine signaling 3)
- IL12A (interleukin 12A)
- PER3 (period circadian regulator 3)
- OPRD1 (opioid receptor delta 1)
- NCAM1 (neural cell adhesion molecule 1)
- CYP2B6 (cytochrome P450 family 2 subfamily B member 6)
- NGF (nerve growth factor)
